Organism: Homo sapiens
Source: miEAA, miRPathDB GO Biological process mature

microRNAs (6):
hsa-miR-100-5p, hsa-miR-193b-3p, hsa-miR-944, hsa-miR-192-5p, hsa-miR-215-5p, hsa-miR-26a-5p

microRNA set: mitotic sister chromatid separation
